Signature: Prostate_Wu04_39genes
Species: Homo sapiens
Database: GeneSigDB
Description: Table 1 Genes up-regulated by NYK signals in FMS-NYK/DU145-6 cells
Tissue: Prostate
Study organism: Human
Platform: affy_HG-U95Av2
Source paper: PMID 15492251, Table11

Genes (37):
ARHGAP35, ATF3, BHLHE40, BMP2, BRCA1, CBX4, CCL20, CCN2, CITED2, CREB5, CXCL1, CXCL2, CXCL6, CXCL8, EGR3, EGR4, ETS2, FOS, GDF15, HBEGF, HOXA1, IER2, IL11, IL24, JUN,
JUNB, KLF10, KLF6, LHX1, LIF, PDGFB, PTHLH, SF1, TMEM184B, TSC22D1, VEGFA, ZFP36L1
